Relations of Homo sapiens ABL2 in curated interaction databases, through Pathway Commons

ABL2 interacts with ABI1 (IntAct) [PMID 20598684]; ABI2 (IntAct/BioGRID) [PMID 28514442, 32296183, 33961781]; ABL1 (BIND/IntAct/BioGRID/HPRD) [PMID 1383690, 12569093, 15735735, 27229929]; ALK (IntAct/BioGRID) [PMID 35384245]; AR (IntAct/BioGRID) [PMID 24728074]; AXL (BioGRID) [PMID 18346204]; BAG1 (BioGRID) [PMID 33961781]; BAG2 (BioGRID) [PMID 33961781]; BAG5 (IntAct/BioGRID) [PMID 26186194, 28514442, 33961781]; BCAR3 (BioGRID) [PMID 36736316]; BCR (BIND/HPRD) [PMID 1383690]; BICD1 (BioGRID) [PMID 28718761]; BICD2 (BioGRID) [PMID 28718761]; BST2 (BioGRID) [PMID 36736316]; C15orf48 (IntAct/BioGRID) [PMID 21988832]; CALM1 (BioGRID) [PMID 33961781]; CALM2 (BioGRID) [PMID 33961781]; CALM3 (BioGRID) [PMID 33961781]; CASS4 (IntAct) [PMID 23322602]; CAT (BioGRID/HPRD) [PMID 12777400]; CAV1 (IntAct/DIP) [PMID 20808760]; CBL (BioGRID) [PMID 36736316]; CD84 (IntAct) [PMID 23322602]; CDC37 (IntAct/BioGRID) [PMID 25036637, 32707033]; CDC42 (BioGRID) [PMID 31871319].
ABL2 interacts with CRK (BIND/IntAct/BioGRID/HPRD) [PMID 8194526, 8875975, 15735735, 15886098, 17474147, 19380743 and 2 more]; CRKL (BioGRID) [PMID 33961781]; CTTN (IntAct) [PMID 21257711]; CUL4A (BioGRID) [PMID 30945288]; DOK1 (BioGRID) [PMID 22974441]; EGFR (IntAct/BioGRID) [PMID 16273093, 24658140, 25402006, 31980649]; EPHA4 (IntAct/BioGRID) [PMID 31413325, 35384245]; EPHA7 (IntAct/BioGRID) [PMID 35384245]; EPHB2 (IntAct/BioGRID/HPRD) [PMID 11494128, 35384245]; EPHB4 (IntAct/BioGRID) [PMID 35384245]; ERBB2 (IntAct/BioGRID) [PMID 16273093, 19275932, 22973453]; ERBB3 (IntAct/BioGRID) [PMID 16273093, 22973453]; ERBB4 (IntAct/BioGRID) [PMID 16273093, 22973453]; FBXO38 (IntAct/BioGRID) [PMID 21988832]; FGFR1 (IntAct/BioGRID) [PMID 35384245]; FGFR4 (IntAct/BioGRID) [PMID 35384245]; FHIP2A (IntAct) [PMID 34882091]; FLT3 (IntAct) [PMID 28086240]; FYN (IntAct) [PMID 17474147]; GPX1 (BioGRID/HPRD) [PMID 12893824]; GRB2 (IntAct/BioGRID) [PMID 8194526, 17474147, 36736316]; GTF3C4 (BioGRID) [PMID 36736316]; HCK (IntAct/BioGRID/HPRD) [PMID 12748290, 21988832]; HRAS (IntAct/BioGRID/HPRD) [PMID 15886098]; HSP90AA1 (IntAct/BioGRID) [PMID 32707033].
ABL2 interacts with HSP90AB1 (IntAct/BioGRID) [PMID 32707033]; HSPA1A (BioGRID) [PMID 33961781]; HSPA1B (BioGRID) [PMID 33961781]; HSPA2 (BioGRID) [PMID 33961781]; HSPA7 (BioGRID) [PMID 33961781]; HSPA8 (IntAct/BioGRID) [PMID 28514442, 29568061, 33961781]; HSPBP1 (IntAct/BioGRID) [PMID 28514442]; JAK1 (BioGRID) [PMID 9774693]; KIT (IntAct/BioGRID) [PMID 24728074]; KRAS (BioGRID) [PMID 34079125]; LRRK2 (IntAct) [PMID 24947832]; MAD2L1 (BioGRID) [PMID 33961781]; MAP3K10 (IntAct/BioGRID) [PMID 20936779]; MDM2 (BioGRID) [PMID 25624478]; MED28 (IntAct/BioGRID) [PMID 16964398]; MET (IntAct/BioGRID) [PMID 24728074]; MPIG6B (IntAct) [PMID 23322602]; NCK1 (IntAct/BioGRID) [PMID 17474147, 25241761, 33961781]; NCK2 (IntAct/BioGRID) [PMID 26186194, 28514442, 33961781]; NCKAP1 (BioGRID) [PMID 35271311, 36736316]; NEDD4 (BioGRID) [PMID 19953087]; NEDD4L (BioGRID) [PMID 19953087]; NTRK1 (BioGRID) [PMID 25921289]; OIP5 (IntAct/BioGRID) [PMID 21988832]; ONECUT1 (BIND) [PMID 14988562].
ABL2 interacts with PDGFRB (BioGRID) [PMID 19275932]; PECAM1 (IntAct) [PMID 23322602]; PIK3R1 (IntAct) [PMID 17474147]; PIK3R3 (IntAct/BioGRID) [PMID 25814554]; PKM (IntAct) [PMID 24606918]; PLCG1 (IntAct) [PMID 17474147]; PPP1R13L (BioGRID) [PMID 33961781]; PRRG4 (IntAct/BioGRID) [PMID 23873930]; PSMA7 (BioGRID) [PMID 16678104]; PTPN18 (IntAct) [PMID 23322602]; PXN (BioGRID) [PMID 36736316]; RAC1 (BioGRID) [PMID 31871319]; RAC2 (BioGRID) [PMID 31871319]; RAC3 (BioGRID) [PMID 31871319]; RHOJ (BioGRID) [PMID 31871319]; RHOQ (BioGRID) [PMID 31871319]; RIN1 (BIND/IntAct/DIP/BioGRID/HPRD) [PMID 9144171, 15886098, 28514442, 33961781]; SCAI (BioGRID) [PMID 36736316]; SF1 (IntAct) [PMID 26420826]; SFN (IntAct/BioGRID) [PMID 36931259]; SHC1 (BioGRID) [PMID 36736316]; SIVA1 (BioGRID/HPRD) [PMID 11278261]; SNX27 (BioGRID) [PMID 34315543]; SORBS2 (BioGRID/HPRD) [PMID 9211900]; SORBS3 (BioGRID) [PMID 33961781].
ABL2 interacts with SPR (BioGRID) [PMID 36736316]; SRC (IntAct) [PMID 17474147]; STAT3 (IntAct/BioGRID) [PMID 25814554]; STT3B (IntAct) [PMID 35384245]; TIPARP (BioGRID) [PMID 35439318]; TPD52L1 (IntAct/BioGRID) [PMID 21988832]; TRIM25 (BioGRID) [PMID 29117863]; TRIM67 (BioGRID) [PMID 36215168]; TRIP10 (IntAct/DIP/BioGRID) [PMID 18330356, 32296183]; TYRO3 (BioGRID) [PMID 35384245]; VIM (BioGRID) [PMID 34079125]; VIRMA (BioGRID) [PMID 29507755]; YWHAB (IntAct/BioGRID) [PMID 36931259]; YWHAE (IntAct/BioGRID) [PMID 36931259]; YWHAG (IntAct/BioGRID) [PMID 36931259]; YWHAH (IntAct/BioGRID) [PMID 36931259]; YWHAQ (IntAct/BioGRID) [PMID 36931259]; YWHAZ (IntAct/BioGRID) [PMID 36736316, 36931259]; ZMAT1 (BioGRID) [PMID 32296183].
ABL2 is in a complex with HRAS (CORUM) [PMID 15886098]; RIN1 (CORUM) [PMID 15886098].